NADH dehydrogenase (ubiquinone) activity
Pseudomonas aeruginosa PAO1, Gene Ontology annotations

Catalysis of the reaction: NADH + ubiquinone + 5 H+(in) = NAD+ + ubiquinol + 4 H+(out).

Identifier: GO:0008137
Synonyms: ubiquinone reductase activity
Parent terms: is a NADH dehydrogenase activity; is a electron transfer activity; is a proton transmembrane transporter activity; is a oxidoreduction-driven active transmembrane transporter activity; is a oxidoreductase activity, acting on NAD(P)H, quinone or similar compound as acceptor; is a active monoatomic ion transmembrane transporter activity
Aspect: molecular function
Evidence codes: IBA biological aspect of ancestor; IEA electronic annotation

Genes annotated directly (6):
- ndh (NADH dehydrogenase): enables, IBA
- nuoA2: enables, IEA; IBA
- nuoB (NADH-quinone oxidoreductase subunit B): enables, IEA; IBA
- nuoD (NADH:-quinone oxidoreductase subunit C/D): contributes to, IBA | enables, IEA
- nuoN (NADH-quinone oxidoreductase subunit N): contributes to, IBA | enables, IEA
- PA1883 (NADH-quinone oxidoreductase subunit A): enables, IEA; IBA

Genes annotated directly: enables, IEA (6):
- nuoJ (NADH-quinone oxidoreductase subunit J)
- nuoL (NADH-quinone oxidoreductase subunit L)
- PA1056 (monovalent cation/H+ antiporter subunit D)
- nuoG (NADH-quinone oxidoreductase subunit G)
- nuoM (NADH-quinone oxidoreductase subunit M)
- nuoF (NADH dehydrogenase I subunit F)
